Organism: Bos taurus
Source: Gene Ontology annotations
Aspect: biological process
Evidence codes: IEA electronic annotation

Genes annotated directly (3):
- LOC112441543 (natural resistance-associated macrophage protein 2-like): involved in, IEA
- SLC11A2 (solute carrier family 11 member 2): involved in, IEA
- SLC41A2 (solute carrier family 41 member 2): involved in, IEA

GO term: cobalt ion transport
The directed movement of cobalt (Co2+) ions into, out of or within a cell, or between cells, by means of some agent such as a transporter or pore.
Identifier: GO:0006824
Synonyms: cobalt transport
Parent terms: is a transition metal ion transport; is a monoatomic cation transmembrane transport
